Transcription factor: MNX1 (motor neuron and pancreas homeobox 1)
Species: Homo sapiens
Database: ChEA3 tissue library, all tissues
Content: genes co-expressed with the factor in samples of this tissue

Co-expressed genes (300):
FOXC1, ZNF703, CDT1, ZNF503, MAZ, ALYREF, SAMD11, SF3A2, H2AX, CDKN2A, HOXD13, HMX1, ERO1B, TBX1, UBE2M, IRF2BP1, FBRSL1, RAC3, SLC25A10, ZNF768, IRS4, HOXC4, ABCC8, INS, UBE2S,
COMTD1, ZNF598, NRARP, UTS2R, ZMYND19, CHERP, E2F1, SAPCD2, FBXL19, CSNK1E, ADRA2C, DUS1L, SETD1A, KHSRP, CAPN15, PGAM5, SENP3, GJD3, MRPL4, G6PC2, HOXC13, MYBL2, HES4, H1-10, MTA1,
IRAK1, RNF40, SLC2A4RG, UBE3C, ZNF282, SCGN, ENTREP3, CARM1, TPD52, BCOR, RRP1, MAFA, U2AF2, RP6-24A23.6, REPIN1, CLUH, TMUB1, CASR, HNRNPL, AC009299.5, HCFC1, SLC30A8, PDX1, HOXB9, HOXC6,
ATAD3A, PKMYT1, DVL1, ZNF628, HOXD11, DHX37, ELAPOR1, LMNB2, FBRS, DDX54, SHISA8, HADH, TRIM11, LCN2, SCAF1, JAG2, PRRC2A, LRRC45, SLC4A2, HASPIN, BRD2, NR2F6, SESN2, THOP1, CPE,
HOXA11, TTC39A, AL589743.1, MYBBP1A, ZNF777, SLC25A1, NT5DC2, HOXA5, MCM2, TRIM28, RPS2P5, HNRNPUL1, TAOK2, ADCYAP1, POLRMT, MANEAL, CBX4, GNAS, TRMT2A, EEF2, PTBP1, GAL, AKT1S1, NKX2-4, PCSK1,
SCG5, ESPL1, LRP3, ATXN2L, ISL2, LLGL2, CAMSAP3, PRELID3B, FBF1, VARS1, GSTM3P1, TOMM40, PRB1, QPCT, EIF3B, NME3, STRN4, RBM42, INS-IGF2, MBD3, HOXB6, TBC1D10B, PRPF19, PPP5C, SPINDOC,
TRAP1, SLC1A5, TMEM250, F8A2, PIK3R2, CHCHD10, RAVER1, MEX3D, INCENP, FXYD2, RANGAP1, ADCK2, PKN3, SMARCD2, THAP7, MRPL12, FOXP4, TCOF1, SSR4, NKX2-2, MCIDAS, CNOT3, MEPCE, EIF4G1, ZNF865,
SNAPC4, SHISAL2B, HOXC11, CLDN16, SCRIB, TONSL, LSR, PPP2R5C, SRCAP, ARFGEF3, LRP11, CHTF18, MDC1, FNDC10, AKT2, ARHGEF16, KLHL17, POLE, ERF, SSRP1, NKX2-5, PRR12, SYCE1, FKBP4, EPHB4,
ESRP2, WDR62, CENPB, NOC2L, STK35, AC009065.1, YY1P1, RHOV, PTPRN, PFKFB2, PDF, RPUSD1, PTGES2, PARM1, CTB-50L17.10, STUB1, LRFN1, ZNF787, POLD1, RNF187, GEMIN4, NAA10, RP11-603B24.2, AMOT, SREBF1,
FBXL6, NACC1, CLN6, DDX11, LINC02693, INTS1, POM121C, YDJC, CDK16, ENTR1, FBL, CBX6, FBXO17, GCN1, NME2, BRI3BP, TTLL12, GTF3C1, LONP1, KDM5C, YIPF4, INO80E, ZNF580, UBQLN4, TICRR,
LRFN4, POM121, ZNF444, CCDC86, PRPF8, PDXK, PES1, EIF5A, PPDPF, BARX1, FOXK2, FZD9, SLC7A1, MTND3P22, CEP170B, PWP2, AP3D1, TPRN, SLC25A5P7, LRP5, GLP1R, NBEAP3, PPP1R26, ATP6V0C, SACK1H,
STARD10, LARP1, TMED6, C1QBP, IER5L, PRR14, PPP1R14B, SRM, SLC7A2, HOXD9, RPS2, SPR, TFDP1, CKMT1B, HNRNPAB, SLC27A4, RCC1, GNB2, FOXD1, NELFB, HOXB8, HOOK1, RAI1, GPS1, SYNGR4
